Organism: Danio rerio
Source: Alliance of Genome Resources curated wild-type expression
Aspect: zebrafish anatomy

Genes expressed here (4):
- nkx2.4b (NK2 homeobox 4b): (Adult, RT-PCR) PMID:25098637
- nkx2-1 (NK2 homeobox 1): (Adult, RT-PCR) PMID:25098637
- wnt7ba (wingless-type MMTV integration site family, member 7Ba): (Adult, RT-PCR) PMID:25098637
- foxa2 (forkhead box A2): (Adult, RT-PCR) PMID:25098637

Structure: posterior chamber swim bladder
The posterior compartment of the swim bladder plays a key role in buoyancy control.  It is connected to the anterior chamber via the ductus communicans.  This chamber corresponds to the swim bladder found in larval fish.
Identifier: ZFA:0001278
Parent terms: is a anatomical entity; is a multi-tissue structure; part of swim bladder
